glucose-6-phosphatase activity
Danio rerio, ZFIN single-gene phenotypes, by affected structure or process

Catalysis of the reaction: D-glucopyranose 6-phosphate + H2O = D-glucose + phosphate. D-glucopyranose is also known as D-glucose 6-phosphate.

Identifier: GO:0004346
Parent terms: is a sugar-terminal-phosphatase activity
Aspect: molecular function

Genes whose perturbation gives this phenotype (1):
- insra (insulin receptor a): (increased occurrence) insra<ihb357/ihb357> ZDB-PUB-180814-17
